Organism: Homo sapiens
Source: Harmonizome dataset PID Pathways
Set type: pathway
Association: protein-pathway associations from curated pathways
Measurement: association by literature curation

Genes (57):
UBE3A, CMTM2, SRF, PTK2B, HIP1, AKT1, CTDSP2, PRDX1, TGIF1, FKBP4, PIAS1, CTNNB1, PRKDC, KLK2, GSN, TMPRSS2, FHL2, PIAS3, CDK6, PAWR, AR, TGFB1I1, KLK3, VAV3, RPS6KA3,
ZMIZ1, PATZ1, PIAS4, TCF4, APPL1, LATS2, UBA3, CCND3, TMF1, SNURF, KDM4C, MED1, MAK, PA2G4, PELP1, NRIP1, BRCA1, NCOA6, KDM1A, NCOA4, XRCC5, UBE2I, NKX3-1, KDM3A, CCND1,
CARM1, NCOA2, CTDSP1, CASP8, HNRNPA1, XRCC6, SVIL

Set: Coregulation of Androgen receptor activity
Link: http://public.ndexbio.org/#/network/27e0e369-6191-11e5-8ac5-06603eb7f303
